Exfoliative Dermatitis
Homo sapiens, Harmonizome dataset DisGeNET Gene-Disease Associations

Link: https://www.disgenet.org/browser/0/1/0/C0011606
Set type: disease
Association: gene-disease associations curated from genetic association studies
Measurement: genetic association by data aggregation from genome-wide association and other genetic association studies

Genes (62):
CD247, ABCA12, ABHD5, CD3D, DSG1, ADAM17, ALOXE3, MPDU1, EBP, ENG, RAG2, CKAP4, CYP4F22, TSPYL2, TP63, DPP4, GJB2, RPE65, IL17F, KLK5, IL17RA, IL5, LIG4, KRT1, CTLA4,
RAG1, DSP, PIK3CA, PNPLA1, SULT2B1, CD3E, IL3, CD28, VEGFA, ALOX12B, ENO2, IL17A, KRT10, PIK3CB, KIT, TP53, NIPAL4, GTF2H5, TGM1, IL2RG, ADA, CERS3, UVRAG, IVL, CHD7,
SDR9C7, SPINK5, TNFRSF1B, CARD14, IL7R, ERCC2, MBTPS2, PIK3CD, LIPN, KIR3DL2, DCLRE1C, PIK3CG
